adenine biosynthetic process
Nakaseomyces glabratus CBS 138, Gene Ontology annotations

The chemical reactions and pathways resulting in the formation of adenine, 6-aminopurine, one of the five main bases found in nucleic acids and a component of numerous important derivatives of its corresponding ribonucleoside, adenosine.

Identifier: GO:0046084
Synonyms: adenine anabolism; adenine biosynthesis; adenine formation; adenine synthesis
Parent terms: is a purine nucleobase biosynthetic process; is a adenine metabolic process
Child terms with annotated genes: adenine salvage (1)
Aspect: biological process
Evidence codes: IEA electronic annotation

Genes annotated directly (2):
- CAGL0I04444g: acts upstream of or within, IEA
- MET6 (5-methyltetrahydropteroyltriglutamate-homocysteine S-methyltransferase): acts upstream of or within, IEA

Further genes annotated to more specific terms (1):
CAGL0J10494g
